GO term: histamine metabolic process
Species: Homo sapiens
Database: Gene Ontology annotations
Description: The chemical reactions and pathways involving histamine, a physiologically active amine, found in plant and animal tissue and released from mast cells as part of an allergic reaction in humans.
Identifier: GO:0001692
Synonyms: histamine metabolism
Parent terms: is a biogenic amine metabolic process; is a imidazole-containing compound metabolic process
Child terms with annotated genes: histamine biosynthetic process (2); histamine catabolic process (1)
Aspect: biological process
Evidence codes: IMP mutant phenotype

Genes annotated directly (1):
- HNMT (histamine N-methyltransferase): involved in, IMP (occurs in cytosol; occurs in astrocyte) PMID:23505051

Further genes annotated to more specific terms (2):
HDC, PRG3
